O97468 (part 1 of 2)
Drosophila melanogaster, GTRD 18.06

Method: at least one ChIP-seq meta-cluster of the factor in the promoter, -1000 to +100 bp from the transcription start site

Bound genes (5298):
14-3-3zeta, 5-HT1A, 5-HT2B, 5SrRNA:CR33353, a, a10, a6, AANATL5, Aatf, aay, ab, ABCB7, Abcd3, abd-A, Abd-B, Abi, Abl, abo, abs, Ac13E, Ac3, Ac76E, Ac78C, Acadvl, Acat2,
Acbp1, ACC, AcCoAS, Ace, achi, Achl, Acox3, acs, Acsl, Acsx3, Act5C, Actbeta, Actn, Actn3, Ada2b, Ada3, Adar, Adck5, Adgf-A, Adgf-A2, Adgf-B, Adh, Adhr, AdipoR, Adk2,
Adk3, adp, Adss, Ae2, Aef1, Afti, AGBE, ago, AGO1, Agpat3, agt, Ahcy, AhcyL1, AIMP1, Ak3, Akap200, AkhR, akirin, Akt, al, AlaRS-m, Alas, alc, Ald1, Aldh-III,
Alg1, Alg13, Alg2, Alh, alien, Alk, Alp12, alph, alpha-Catr, alpha-Est1, alpha-Est10, alpha-Est2, alpha-Est9, alpha-Man-IIb, alphaTub84B, alt, AMPdeam, Amph, AMPKalpha, amrt, Amun, Amyrel, ana, anchor, Ank2,
Ankle2, Ankrd49, anne, anox, Ant2, Antp, AnxB11, AnxB9, aop, aos, ap, AP-1mu, AP-2alpha, AP-2sigma, Apc, APC10, aPKC, Apl, Aplip1, Apoltp, app, Aprt, Aps, apt, AQP,
ara, aralar1, Arc1, Arc42, Arf1, Arf6, ArfGAP3, Arfip, Argk1, Argp, ArgRS-m, Arl1, Arl2, Arl8, arm, armi, Arms, Arp3, Arpc2, arr, Art8, Arts, Asap, Asator, asf1,
ash1, ash2, Asph, ASPP, AspRS, AspRS-m, asrij, asRNA:bsAS, asRNA:CR17025, asRNA:CR42254, asRNA:CR42871, asRNA:CR43243, asRNA:CR43257, asRNA:CR43426, asRNA:CR43460, asRNA:CR43466, asRNA:CR43467, asRNA:CR43469, asRNA:CR43470, asRNA:CR43481, asRNA:CR43629, asRNA:CR43723, asRNA:CR43809, asRNA:CR43824, asRNA:CR43833,
asRNA:CR43865, asRNA:CR43875, asRNA:CR43877, asRNA:CR43889, asRNA:CR43891, asRNA:CR43898, asRNA:CR43971, asRNA:CR44019, asRNA:CR44093, asRNA:CR44095, asRNA:CR44114, asRNA:CR44124, asRNA:CR44169, asRNA:CR44235, asRNA:CR44291, asRNA:CR44293, asRNA:CR44367, asRNA:CR44370, asRNA:CR44375, asRNA:CR44390, asRNA:CR44429, asRNA:CR44431, asRNA:CR44724, asRNA:CR44843, asRNA:CR44850,
asRNA:CR44866, asRNA:CR44962, asRNA:CR44982, asRNA:CR44989, asRNA:CR44995, asRNA:CR44996, asRNA:CR45008, asRNA:CR45024, asRNA:CR45028, asRNA:CR45108, asRNA:CR45121, asRNA:CR45126, asRNA:CR45131, asRNA:CR45132, asRNA:CR45134, asRNA:CR45135, asRNA:CR45137, asRNA:CR45142, asRNA:CR45143, asRNA:CR45146, asRNA:CR45152, asRNA:CR45160, asRNA:CR45162, asRNA:CR45164, asRNA:CR45175,
asRNA:CR45185, asRNA:CR45189, asRNA:CR45257, asRNA:CR45268, asRNA:CR45270, asRNA:CR45281, asRNA:CR45305, asRNA:CR45342, asRNA:CR45396, asRNA:CR45397, asRNA:CR45525, asRNA:CR45549, asRNA:CR45600, asRNA:CR45612, asRNA:CR45623, asRNA:CR45712, asRNA:CR45715, asRNA:CR45738, asRNA:CR45789, asRNA:CR45802, asRNA:CR45804, asRNA:CR45813, asRNA:CR45827, asRNA:CR45831, asRNA:CR45868,
asRNA:CR45873, asRNA:CR45874, asRNA:CR45889, asRNA:CR45891, asRNA:CR45895, asRNA:CR45908, asRNA:CR45909, asRNA:CR45924, asRNA:CR45925, asRNA:CR45929, asRNA:CR45969, asRNA:CR46005, asRNA:CR46055, asRNA:CR46067, asRNA:CR46082, asRNA:CR46093, asRNA:CR46097, asRNA:CR46104, asRNA:CR46107, asRNA:CR46144, asRNA:CR46145, asRNA:CR46194, asRNA:CR46263, ast, AstC,
asun, Asx, Atat, Atet, Atf6, Atg1, Atg13, Atg16, Atg18a, Atg18b, Atg2, Atg3, Atg8a, atl, ato, atos, Atox1, ATP8A, Atpalpha, ATPsynB, ATPsynbeta, ATPsynC, ATPsynCF6, ATPsynD, ATPsynF,
ATPsynG, AttD, Atx2, Atxn7, aurA, aurB, aus, aux, awd, Awh, Axn, Axs, Axud1, B-H1, B-H2, B4, B52, bab2, babo, babos, Bacc, Baldspot, ball, barc, bark,
baz, bbg, BBS1, BBS5, bbx, BCAS2, Bcat, bcd, BCL7-like, bcn92, Bcs1, bdg, bdwf, BEAF-32, beat-Ic, beat-IIIa, beat-IIIc, beat-Vc, bel, Best1, Best2, Bet1, Bet3, beta'COP, beta-Man,
betaCOP, betaggt-I, betaTub56D, BG642163, bgm, BHD, bi, bib, BicD, Bicra, Bin1, bin3, bip1, Bka, Blimp-1, Blos1, Blos4, blot, blow, blw, Bmcp, bmm, BNIP3, bnl, boca,
BOD1, boi, bol, bon, bonsai, Boot, bora, BORCS6, botv, bowl, br, brat, Brd7-9, Bre1, Brf, brk, brm, bru2, Bruce, brun, brv3, brwl, bs, bsd, Bsg,
bsk, BTBD9, BtbVII, btd, Btk, btsz, Buffy, Bug22, bun, bwa, Bx, by, c11.1, c12.1, c12.2, C15, C1GalTA, C3G, ca, Ca-Ma2d, cact, cad, Cad74A, Cad86C, Cad87A,
Cad88C, Cad96Ca, Cad99C, CadN, Caf1-105, Caf1-180, CAH3, CalpA, CalpC, Calx, caly, Cam, cana, CanB2, CAP, Cap-H2, Caper, Capr, caps, capt, capu, car, CASK, Cat, caup,
cav, cbc, Cbl, CBP, Cbp20, Cbs, cbt, Cby, CCAP-R, Ccdc114, Ccdc85, CCHa1-R, CCHa2, Cchl, CCT4, CCT5, CCT8, CD98hc, CDase, Cdc14, Cdc27, Cdc37, Cdc42, Cdc5, Cdc50,
Cdc6, Cdep, CdGAPr, cdi, Cdk12, CDK2AP1, Cdk4, cdm, ced-6, Cen, CenB1A, CenG1A, Cerk, cert, Cftr, cg, CG10011, CG10019, CG10026, CG10038, CG10055, CG10089, CG10098, CG10126, CG10151,
CG10211, CG10237, CG1024, CG10257, CG10274, CG10283, CG10286, CG10311, CG10324, CG10336, CG10337, CG10338, CG10348, CG10353, CG10365, CG10366, CG10383, CG10405, CG10428, CG10431, CG10433, CG10435, CG10444, CG10445, CG10462,
CG10466, CG10469, CG10479, CG10508, CG10510, CG10527, CG10555, CG10565, CG10570, CG10576, CG10581, CG10600, CG10602, CG10631, CG10638, CG10660, CG10663, CG10731, CG10738, CG1074, CG10803, CG10839, CG10859, CG10863, CG10864,
CG10866, CG10898, CG10910, CG10916, CG1092, CG10936, CG10939, CG10947, CG10949, CG10962, CG10973, CG1103, CG11030, CG11034, CG11035, CG1105, CG11050, CG11052, CG11069, CG11089, CG11109, CG11122, CG11145, CG11147, CG11151,
CG11170, CG11180, CG11200, CG11247, CG11248, CG11275, CG11307, CG11353, CG11360, CG11362, CG11367, CG11414, CG1142, CG11426, CG11438, CG1146, CG11498, CG11523, CG11537, CG11563, CG11593, CG11596, CG11617, CG11629, CG11630,
CG11655, CG11658, CG11686, CG11699, CG11737, CG11771, CG11777, CG11779, CG11788, CG11790, CG11791, CG11811, CG11825, CG11839, CG11841, CG11857, CG11882, CG11883, CG11899, CG11905, CG11964, CG11983, CG11986, CG12010, CG12016,
CG12017, CG12024, CG12025, CG12054, CG12065, CG12075, CG12078, CG12091, CG12093, CG12104, CG12107, CG12112, CG12123, CG12128, CG12177, CG12194, CG12206, CG12236, CG12268, CG12290, CG12299, CG12316, CG12325, CG12341, CG12384,
CG12391, CG12448, CG12499, CG12535, CG12538, CG12541, CG12560, CG12581, CG12643, CG1265, CG12708, CG12746, CG12768, CG12769, CG12818, CG12828, CG12848, CG12895, CG12896, CG12909, CG12910, CG12917, CG12935, CG12964, CG12974,
CG12984, CG1299, CG12991, CG13001, CG13004, CG13024, CG13045, CG1307, CG13077, CG13082, CG13085, CG13086, CG13096, CG13101, CG13108, CG13113, CG13117, CG13151, CG1317, CG13192, CG13204, CG13220, CG13244, CG13252, CG13272,
CG13282, CG13284, CG13300, CG13339, CG13377, CG13380, CG13392, CG13398, CG13484, CG13501, CG13506, CG13531, CG1354, CG13560, CG1360, CG13605, CG13609, CG13625, CG13627, CG13630, CG13631, CG13654, CG13667, CG13671, CG13676,
CG13690, CG13698, CG13707, CG13743, CG13760, CG13775, CG13784, CG13806, CG13807, CG13868, CG13875, CG13893, CG13895, CG13907, CG13917, CG13921, CG13924, CG13926, CG13933, CG13954, CG13955, CG13982, CG14005, CG14024, CG14043,
CG14050, CG14053, CG14073, CG14085, CG14130, CG14132, CG14135, CG14143, CG14183, CG14186, CG14223, CG14253, CG14257, CG14269, CG14275, CG14304, CG14312, CG14322, CG14326, CG14330, CG14339, CG14374, CG14380, CG14384, CG1440,
CG14401, CG14402, CG14406, CG14408, CG14411, CG14414, CG14434, CG14440, CG14441, CG14450, CG14456, CG14478, CG14502, CG14505, CG14561, CG14562, CG14564, CG14567, CG14610, CG1463, CG14641, CG14642, CG14662, CG14683, CG14696,
CG14710, CG14711, CG14721, CG14757, CG14763, CG14764, CG14795, CG14829, CG14830, CG14856, CG1486, CG14879, CG14913, CG1492, CG14947, CG14960, CG14965, CG14968, CG14971, CG14982, CG14984, CG14995, CG15019, CG15027, CG15082,
CG15083, CG15097, CG15098, CG15117, CG15120, CG15141, CG15147, CG15172, CG15186, CG15211, CG1523, CG15254, CG15279, CG15283, CG15343, CG15365, CG15386, CG15387, CG15404, CG15412, CG15414, CG1544, CG15445, CG15449, CG15514,
CG15525, CG15528, CG15533, CG15544, CG15563, CG15601, CG15628, CG15701, CG15717, CG1572, CG15747, CG1578, CG15784, CG15814, CG15822, CG15861, CG15877, CG15879, CG15905, CG1598, CG1607, CG1622, CG1628, CG1632, CG1637,
CG1640, CG1647, CG16717, CG16719, CG16734, CG16743, CG16753, CG16758, CG1677, CG16787, CG16798, CG16854, CG1688, CG16935, CG1695, CG16956, CG16959, CG16972, CG16974, CG16978, CG17002, CG17005, CG17032, CG17068, CG17078,
CG17104, CG17124, CG17141, CG17186, CG17207, CG17233, CG17271, CG17294, CG17327, CG17328, CG17364, CG17378, CG17385, CG17544, CG17568, CG17574, CG17625, CG1764, CG17646, CG17660, CG17672, CG17681, CG17721, CG17726, CG17734,
CG17746, CG17786, CG17807, CG17816, CG17834, CG17977, CG1806, CG1812, CG18135, CG18170, CG18213, CG18259, CG18262, CG18367, CG18404, CG18428, CG18467, CG1850, CG18507, CG18508, CG18518, CG18547, CG18598, CG18622, CG18659,
CG18735, CG18766, CG18809, CG18870, CG1888, CG1896, CG1907, CG1910, CG1927, CG1943, CG1971, CG1983, CG1998, CG2003, CG2006, CG2017, CG2021, CG2059, CG2082, CG2100, CG2126, CG2211, CG2218, CG2225, CG2246,
CG2310, CG2321, CG2519, CG2614, CG2656, CG2691, CG2698, CG2712, CG2747, CG2765, CG2811, CG2818, CG2852, CG2854, CG2865, CG2901, CG2906, CG2921, CG2924, CG2930, CG2938, CG2991, CG30002, CG30015, CG30020,
CG30026, CG30065, CG3008, CG30089, CG3009, CG30105, CG30108, CG30109, CG30122, CG30156, CG30159, CG30183, CG30196, CG30269, CG30273, CG30289, CG30291, CG30323, CG30349, CG3036, CG30375, CG30377, CG30379, CG3038, CG30389,
CG30394, CG30398, CG30414, CG30427, CG30460, CG30466, CG30472, CG30484, CG30496, CG3061, CG3091, CG3097, CG31038, CG3104, CG31064, CG3107, CG31075, CG31088, CG31098, CG31115, CG31121, CG31122, CG31125, CG31140, CG31141,
CG31145, CG31176, CG31200, CG31211, CG31220, CG31221, CG31223, CG31262, CG31266, CG31279, CG31287, CG31337, CG31368, CG31381, CG31388, CG31460, CG31493, CG31510, CG31516, CG31522, CG31523, CG31542, CG31559, CG31626, CG3163,
CG31637, CG31650, CG31673, CG31676, CG31678, CG3168, CG31688, CG31705, CG31710, CG31729, CG31743, CG31759, CG31793, CG31800, CG31807, CG31808, CG31815, CG31817, CG31848, CG31855, CG31861, CG31869, CG31871, CG31883, CG31898,
CG31908, CG31937, CG31998, CG32022, CG32040, CG32066, CG32086, CG32091, CG32095, CG32100, CG32137, CG32147, CG32161, CG32182, CG32195, CG32221, CG3223, CG32262, CG32263, CG32264, CG32267, CG32269, CG32276, CG32295, CG32313,
CG32318, CG32354, CG32369, CG32407, CG32425, CG32428, CG32436, CG32447, CG32452, CG32473, CG32486, CG32512, CG3253, CG32533, CG32576, CG32625, CG32638, CG32647, CG32700, CG32767, CG3277, CG32772, CG3281, CG32813, CG32816,
CG32832, CG32847, CG3294, CG32971, CG32982, CG3309, CG33090, CG33111, CG33116, CG33144, CG33155, CG33158, CG33169, CG33170, CG33203, CG33228, CG33229, CG33230, CG33298, CG33303, CG33308, CG33331, CG33332, CG3337, CG33463,
CG33474, CG3349, CG33493, CG33514, CG33523, CG3358, CG33635, CG33647, CG33654, CG33672, CG33679, CG33695, CG33725, CG3376, CG33766, CG33791, CG33792, CG33932, CG33939, CG3397, CG33995, CG34012, CG34015, CG34021, CG34039,
CG34056, CG34057, CG3407, CG3408, CG34106, CG34112, CG34126, CG34132, CG34133, CG34134, CG34136, CG34163, CG34164, CG34179, CG34183, CG34193, CG34196, CG3420, CG34205, CG34221, CG34228, CG34250, CG34269, CG34277, CG34288,
CG34299, CG3430, CG34303, CG34310, CG3434, CG34347, CG34355, CG3436, CG34370, CG34376, CG34386, CG34396, CG34398, CG34409, CG34417, CG34430, CG3494, CG3511, CG3534, CG3548, CG3552, CG3556, CG3587, CG3594, CG3597,
CG3625, CG3626, CG3632, CG3634, CG3635, CG3638, CG3655, CG3698, CG3702, CG3726, CG3735, CG3740, CG3744, CG3764, CG3770, CG3776, CG3788, CG3792, CG3817, CG3823, CG3829, CG3847, CG3857, CG3862, CG3902,
CG3909, CG3918, CG3919, CG3961, CG3984, CG4004, CG40191, CG4020, CG4041, CG4042, CG4049, CG4098, CG4101, CG4115, CG4119, CG4174, CG4198, CG4199, CG42233, CG42238, CG42240, CG42260, CG42268, CG42269, CG42272,
CG4230, CG42306, CG42307, CG42324, CG42327, CG42340, CG42342, CG42371, CG42374, CG42379, CG4238, CG42380, CG42381, CG42391, CG42486, CG42488, CG42495, CG42496, CG42497, CG42500, CG42502, CG42507, CG42516, CG42524, CG42525,
CG42526, CG42542, CG42556, CG42559, CG42560, CG42561, CG42568, CG4259, CG42613, CG42633, CG42637, CG42649, CG42659, CG42663, CG4267, CG42671, CG42673, CG42674, CG42675, CG42676, CG42700, CG42709, CG42724, CG42726, CG42727,
CG42741, CG42747, CG42748, CG4278, CG42784, CG42788, CG42813, CG42837, CG4286, CG4287, CG4291, CG4294, CG43051, CG43054, CG43062, CG43066, CG43102, CG43107, CG43116, CG4313, CG43131, CG43149, CG43163, CG43192, CG43246,
CG43273, CG43277, CG43293, CG43295, CG43319, CG43333, CG43341, CG43342, CG43366, CG4338, CG43389, CG43407, CG4360, CG43658, CG43693, CG43732, CG43736, CG43739, CG4374, CG43742, CG43759, CG43783, CG43796, CG43845, CG43850,
CG43861, CG4390, CG43920, CG43954, CG44000, CG44001, CG44008, CG44085, CG44088, CG44153, CG44194, CG44249, CG44286, CG44325, CG4438, CG44406, CG4452, CG4455, CG44774, CG4480, CG44812, CG44836, CG44838, CG4496, CG4497,
CG45085, CG45086, CG45087, CG45088, CG45092, CG45099, CG4511, CG45218, CG45263, CG4537, CG45544, CG4565, CG4572, CG4596, CG4598, CG4627, CG46280, CG46281, CG4629, CG46301, CG46304, CG46306, CG46307, CG46308, CG46309,
CG46310, CG46311, CG46314, CG46315, CG46316, CG46319, CG46321, CG46335, CG46339, CG4666, CG4733, CG4743, CG4768, CG4806, CG4820, CG4822, CG4839, CG4842, CG4860, CG4866, CG4887, CG4914, CG4928, CG4949, CG4953,
CG4970, CG4975, CG4983, CG4984, CG5001, CG5004, CG5013, CG5026, CG5033, CG5043, CG5050, CG5065, CG5068, CG5079, CG5087, CG5098, CG5112, CG5116, CG5126, CG5131, CG5149, CG5151, CG5160, CG5174, CG5180,
CG5191, CG5196, CG5214, CG5235, CG5273, CG5276, CG5292, CG5326, CG5339, CG5346, CG5399, CG5439, CG5447, CG5455, CG5466, CG5493, CG5500, CG5510, CG5532, CG5535, CG5541, CG5555, CG5569, CG5577, CG5611,
CG5644, CG5674, CG5697, CG5715, CG5721, CG5726, CG5727, CG5742, CG5757, CG5758, CG5776, CG5787, CG5793, CG5805, CG5815, CG5828, CG5835, CG5853, CG5880, CG5885, CG5888, CG5902, CG5913, CG5916, CG5953,
CG5973, CG5989, CG6006, CG6015, CG6023, CG6040, CG6044, CG6051, CG6055, CG6073, CG6094, CG6106, CG6118, CG6126, CG6153, CG6163, CG6180, CG6191, CG6195, CG6231, CG6276, CG6280, CG6282, CG6287, CG6293,
CG6294, CG6299, CG6310, CG6329, CG6330, CG6333, CG6357, CG6362, CG6380, CG6418, CG6424, CG6470, CG6497, CG6511, CG6527, CG6567, CG6569, CG6574, CG6583, CG6607, CG6621, CG6656, CG6685, CG6693, CG6695,
CG6707, CG6761, CG6766, CG6770, CG6785, CG6788, CG6791, CG6833, CG6847, CG6878, CG6891, CG6912, CG6923, CG6928, CG6937, CG6951, CG6959, CG6961, CG6966, CG6983, CG6984, CG7006, CG7011, CG7029, CG7044,
CG7071, CG7101, CG7110, CG7120, CG7130, CG7139, CG7148, CG7149, CG7166, CG7168, CG7182, CG7202, CG7208, CG7215, CG7222, CG7227, CG7231, CG7239, CG7255, CG7272, CG7275, CG7276, CG7296, CG7322, CG7326,
CG7329, CG7341, CG7369, CG7381, CG7382, CG7386, CG7394, CG7430, CG7432, CG7458, CG7460, CG7506, CG7518, CG7523, CG7530, CG7542, CG7579, CG7582, CG7600, CG7601, CG7627, CG7653, CG7655, CG7656, CG7668,
CG7675, CG7694, CG7702, CG7706, CG7720, CG7728, CG7737, CG7739, CG7744, CG7745, CG7772, CG7781, CG7785, CG7841, CG7879, CG7884, CG7888, CG7889, CG7896, CG7943, CG7945, CG7950, CG7963, CG7970, CG7985,
CG7987, CG7991, CG7997, CG8001, CG8003, CG8010, CG8026, CG8031, CG8034, CG8036, CG8042, CG8064, CG8066, CG8067, CG8093, CG8112, CG8132, CG8155, CG8172, CG8173, CG8176, CG8180, CG8188, CG8209, CG8230,
CG8249, CG8281, CG8298, CG8314, CG8319, CG8321, CG8323, CG8343, CG8379, CG8389, CG8399, CG8405, CG8414, CG8420, CG8441, CG8468, CG8475, CG8483, CG8490, CG8500, CG8520, CG8526, CG8531, CG8547, CG8617,
CG8635, CG8671, CG8673, CG8677, CG8679, CG8728, CG8740, CG8745, CG8765, CG8777, CG8788, CG8814, CG8839, CG8841, CG8854, CG8892, CG8908, CG8939, CG8944, CG8950, CG9003, CG9008, CG9016, CG9030, CG9062,
CG9084, CG9095, CG9114, CG9166, CG9171, CG9175, CG9205, CG9213, CG9215, CG9231, CG9240, CG9265, CG9281, CG9287, CG9300, CG9302, CG9304, CG9328, CG9331, CG9344, CG9346, CG9372, CG9391, CG9406, CG9410,
CG9416, CG9427, CG9436, CG9518, CG9588, CG9630, CG9641, CG9663, CG9667, CG9674, CG9705, CG9717, CG9727, CG9737, CG9743, CG9752, CG9775, CG9782, CG9784, CG9795, CG9801, CG9815, CG9839, CG9849, CG9855,
CG9875, CG9896, CG9917, CG9919, CG9920, CG9921, CG9932, CG9945, CG9948, CG9986, Charon, chas, chb, Chchd2, Chchd3, CheA56a, CheB38c, CheB42c, CheB93b, cher, CHES-1-like, Chi, chic, chico, chif,
chinmo, chk, ChLD3, chm, chn, Chpf, Chrac-16, chrb, Chro, Chsy, Cht2, Cht5, Cht7, CIA30, CIAPIN1, cib, cic, cid, cindr, Cip4, Cipc, Cka, ckd, CkIalpha, CkIIalpha-i1,
CkIIalpha-i3, CkIIbeta, ckn, Cks85A, Clbn, Clc, ClC-b, Clic, CLIP-190, Cln7, Clp, clu, Cmpk, cn, CNBP, cnc, cni, CNMa, cnn, cno, CNPYb, Cnx99A, Col4a1, cold, comm,
comm2, Con, Cont, conv, Coop, Coq6, cora, CoRest, Corin, coro, corto, cos, COX5A, COX5B, COX6B, COX7AL2, COX7B, COX7C, COX8, Cp190, cpa, Cpes, cpo, Cpr, Cpr35B,
Cpr50Cb, Cpr56F, Cpr62Bb, Cpr65Ay, Cpr72Ec, Cpr92F, Cpsf160, cpx, CR14033, CR15280, CR15345, CR15821, CR18217, CR18228, CR31958, CR32745, CR33283, CR33317, CR40801, CR41379, CR41440, CR42842, CR43080, CR43142, CR43158,
CR44003, CR44079, CR45315, CR45716, CR46150, CR46152, CR46178, crb, crc, CrebA, CrebB, Crk, croc, crok, crol, crp, crq, CrzR, Csk, CSN1b, CSN5, CSN6, CSN8, Csp, CstF64,
csw, ct, CtBP, CTCF, Ctf4, Ctl2, ctp, Ctr1A, Ctr9, ctrip, CtsB, CtsF, CtsK1, Ctu2, cu, Cubn2, cue, Cul4, Cul5, cv, cv-2, cv-c, Cwc25, cwo, CycB,
CycB3, CycC, CycE, CycG, CycH, CycJ, Cyfip, Cyp1, Cyp304a1, Cyp310a1, Cyp312a1, Cyp317a1, Cyp4e2, Cyp6a17, Cyp6a20, Cyp6a9, Cyp6d2, Cyp6v1, Cyp9c1, cype, cyr, CysRS, cyst, cysu, Cyt-b5,
Cyt-c-d, Cyt-c-p, Cyt-c1, D, D12, D19A, D19B, da, DAAM, Dab, dac, dachs, Dad, daed, dally, dan, danr, dap, dar1, Dark, dati, daw, Daxx, Dbp80, dbr,
dco, Dcr-1, DCTN1-p150, DCTN5-p25, Dd, Ddr, Deaf1, Debcl, Dek, Delta, Der-1, Desat1, Det, Df31, Dfd, Dgk, dgo, Dgp-1, dgrn, dgt3, dgt5, Dh31-R, Dh44, Dh44-R2, Dhc36C,
Dhc64C, dhd, Dhit, Dhod, Dhpr, Dhx15, dia, Diap1, Dic1, Dic4, didum, Diedel, Dif, dikar, Dip-B, DIP-epsilon, DIP-iota, DIP-kappa, DIP2, Dis3, Dis3l2, disco, disco-r, dl, Dlc90F,
Dlg5, Dlic, Dlip3, Dll, dlp, dmGlut, dmpd, dmrt93B, dmt, Dmtn, DnaJ-1, DnaJ-60, DnaJ-H, dnc, dnd, dnt, Doa, Doc1, Doc2, Doc3, dock, dod, Dolk, dom, dome,
dor, dos, Dp, Dp1, dpa, DPCoAC, Dph1, Dph4, Dph5, Dpit47, Dpm2, Dpm3, dpp, dpr11, dpr16, dpr19, dpr2, dpy, Dr, Drak, Drat, Dref, Drep1, Drgx, Drice,
drk, drl, drm, drn, Droj2, Dronc, drongo, Drp1, drpr, ds, dsb, Dscam1, dsf, Dso2, Dsp1, dsx, dsx-c73A, Dtg, dtn, DUBAI, Duox, dup, Dus2, Dus3, dve,
Dyb, Dyrk2, Dyro, Dys, dysf, e, E(bx), E(Pc), e(r), E(spl)m2-BFM, E(spl)m3-HLH, E(spl)m7-HLH, E(spl)m8-HLH, E(spl)mbeta-HLH, E(spl)mdelta-HLH, e(y)3, E(z), E23, E2f1, E2f2, E5, Eaat1, Eaf, Eaf6, eag,
ear, eas, east, Eato, Eb1, ebd1, ebi, ec, ecd, Echs1, EcR, Ect3, ed, Edc3, Edem2, edl, eEF1alpha1, eEF1beta, eEF1delta, eEF1gamma, eEF2, eEF5, Efa6, eff, eg,
Egfr, Egfrap, egg, egh, egl, Eglp4, egr, eIF1, eIF2A, eIF2Bbeta, eIF2Bdelta, eIF2Bepsilon, eIF3a, eIF3b, eIF3c, eIF3d1, eIF3e, eIF3f1, eIF3h, eIF3k, eIF3l, eIF3m, eIF4A, eIF4E1, eIF4E3,
eIF4EHP, eIF4G2, eIF4H1, eIF6, Eig71Ee, Eip63E, Eip74EF, Eip75B, Eip78C, Eip93F, elB, Elba1, elfless, Elk, elm, EloA, EloC, Elovl7, Elp1, Elp2, Elp3, Elp6, Elys, ema, emc,
EMC1, EMC2A, EMC3, EMC4, EMC5, EMC6, EMC7, emp, EMRE, ems, en, ena, enc, EndoA, EndoGI, Eno, Ent2, Eogt, Epg5, Epp, eRF1, eRF3, ergic53, erm, Ero1L,
ERp44, ERR, esc, escl, esn, Esyt2, ETHR, Ets21C, Ets96B, Ets98B, exex, Exn, Exo84, exp, ey, eya, eyg, f, fabp, Fad2, faf, Faf2, Fak, FAM21, Fam92,
fand, Fas1, Fas2, Fas3, FASN1, Fatp1, Fatp2, Fatp3, fax, FBgn0001981, FBgn0003328, FBgn0003888, FBgn0003926, FBgn0004364, FBgn0014002, FBgn0015393, FBgn0022772, FBgn0025683, FBgn0026370, FBgn0027341, FBgn0028336, FBgn0028974, FBgn0029082, FBgn0030737, FBgn0032906,
FBgn0033075, FBgn0033359, FBgn0035416, FBgn0035707, FBgn0036125, FBgn0036660, FBgn0036998, FBgn0036999, FBgn0037010, FBgn0037636, FBgn0037645, FBgn0038035, FBgn0038052, FBgn0038341, FBgn0038421, FBgn0039177, FBgn0039959, FBgn0050456, FBgn0050497, FBgn0052226, FBgn0058178, FBgn0082953, FBgn0086047, FBgn0086077, FBgn0086080,
FBgn0086082, FBgn0259234, FBgn0259822, FBgn0259917, FBgn0259979, FBgn0260441, FBgn0261014, FBgn0261353, FBgn0261381, FBgn0262511, FBgn0263039, FBgn0263740, FBgn0263755, FBgn0264751, FBgn0264816, FBgn0265180, FBgn0265191, FBgn0265434, FBgn0266441, FBgn0266452, FBgn0266526, FBgn0267912, FBgn0284250, FBgn0285962, Fbl6,
fbp, Fbxl4, Fbxl7, fd102C, fd96Ca, fd96Cb, fdl, FeCH, Fem-1, fend, FER, Fer1HCH, Fer2LCH, Fhos, Fibp, Fili, Fim, fipi, Fit1, Fitm, fj, Fkbp12, Fkbp14, Fkbp39, Fkbp59,
fl(2)d, flfl, fliI, flip, fln, flw, Fmo-2, Fmr1, fng, fog, fok, for, form3, FoxK, foxo, Fpgs1, fra, fray, FRG1, frj, Frl, frtz, fru, fs(1)h, fs(1)K10,
fs(1)N, Fsn, ft, ftz-f1, FucTA, FucTB, Fur1, Fur2, fus, fw, fwd, fy, fz, fz2, fzr, fzy, g, G9a, GABA-B-R3, Gabat, Gadd45, galectin, Galk, Galphai, Galphao,
Galphaq, gammaTub37C, GAPcenA, Gapdh1, garz, Gas41, Gasp, gb, gbb, Gbeta13F, Gbeta5, Gbeta76C, Gbp1, Gbp2, Gbs-70E, Gbs-76A, gce, gcl, Gclc, Gclm, gcm, Gcn5, GCS2beta, Gdap2, Gdh,
Gdi, gdl, gdl-ORF39, GEFmeso, geko, gem, Gem4b, geminin, Gen, Gfat2, Gga, Ggamma1, GILT1, Gint3, gish, Gk1, Gk2, gkt, gl, GLaz, GlcAT-P, GlcAT-S, GlcT, glec, Gli,
GlnRS, glo, glob1, Glos, GLS, Glut1, Glut4EF, Glyp, GlyRS, Glys, GM130, Gmap, Gmd, Gmppb, Gnmt, Gnpat, Gnpnat, gol, Golgin97, Got2, Gp150, Gp210, Gp93, Gpat4, Gpb5,
Gpdh1, GPHR, gpp, Gprk2, gprs, Gr33a, Gr5a, Gr63a, Gr77a, Gr93b, Grasp65, grau, grh, Grip, Grip71, Grip84, Grip91, Grl62b, grn, grnd, gro, grp, Grp170, grsm, Grx3,
Gs1, gsb, gsb-n, Gsc, GstD1, GstD3, GstD4, GstD9, GstE12, GstE14, GstE3, GstE7, GstE9, GstO1, GstS1, GstT3, GstT4, Gtpx, gudu, Gug, gukh, GV1, Gyc76C, Gycalpha99B, H,
H15, Hacd2, Hacl, haf, Hakai, ham, hang, HBS1, HDAC1, HDAC11, HDAC6, hdly, heca, Hecw, heix, Hel25E, Hel89B, Hem, HemK1, hep, heph, her, Herp, Hers, Hex-A,
Hexim, Hexo2, HGTX, hh, hid, Hil, Hipk, HIPP1, His2Av, His3.3B, His4r, HisRS, HisT, hiw, Hmbs, Hmgcr, HmgD, Hmgs, HmgZ, Hmu, Hnf4, hng1, hng2, hng3, HnRNP-K,
hob, homer, hop, how, Hph, hpo, hppy, hpRNA:CR18854, HPS1, HPS4, Hr3, Hr38, Hr39, Hr4, Hr51, Hr96, Hrb27C, Hrb87F, hrg, hry, Hs2st, Hs6st, Hsc70-3, Hsc70-4, Hsl,
Hsp23, Hsp27, Hsp60A, Hsp67Ba, Hsp70Ba, Hsp83, HSPC300, hth, htk, htl, HtrA2, hts, hui, Hus1-like, hyd, Hydr1, Hydr2, Hyls1, hyx, IBIN, ICA69, Icmt, ics, ida, Ide,
Idgf2, Idh, Idh3a, Idh3b, Idi, if, ifc, Ifrd1, IFT52, igl, Ih, ihog, IKKbeta, IKKepsilon, IleRS, Ilp4, Ilp5, Ilp6, IM18, imd, Imp, ImpE1, ImpE2, ImpL1, ImpL2,
inaE, inc, Indy, ine, Inos, INPP5E, InR, insc, IntS12, IntS6, inv, Inx2, Inx3, IP3K1, IP3K2, Ip6k, IPIP, Ipk1, Ipk2, iPLA2-VIA, Ipp, Ir48b, Ir48c, Ir60b, Ir75a,
Ir76a, Ir85a, Irc, Irk1, IRSp53, Iswi, ITP, Itpr, Jabba, jagn, janA, janB, jar, Jarid2, Jasper, jbug, jdp, jef, jet, Jhbp1, Jhbp2, Jhbp4, Jhe, Jheh2, JhI-21,
jigr1, JIL-1, jim, jing, JMJD6, JMJD7, Jon74E, Jon99Cii, JTBR, jumu, Jupiter, jvl, kairos, Kal1, Kank, Karybeta3, Kat60, kat80, kay, kcc, Kcmf1, KdelR, Kdm2, Kdm3, Kdm5,
kdn, Keap1, Kebab, kek1, kek4, kek5, kel, ken, kermit, kibra, kirre, kis, kkv, klar, Klp10A, Klp64D, Klp67A, Klp68D, Klp98A, klu, Kmn2, kmr, kn, kni, knk,
knrl, ko, koi, kon, KP78a, KP78b, Kpc2, Kr-h1, kra, kraken, kri, krimp, KrT95D, Ktl, kud, Kul, kuz, l(1)G0196, l(1)G0320, l(1)G0469, l(2)03659, l(2)34Fd, l(2)gd1, l(2)gl, l(2)k09913
